positive regulation of viral genome replication
Xenopus laevis, Gene Ontology annotations

Any process that activates or increases the frequency, rate or extent of viral genome replication.

Identifier: GO:0045070
Synonyms: up regulation of viral genome replication; up-regulation of viral genome replication; upregulation of viral genome replication
Parent terms: is a regulation of viral genome replication; is a positive regulation of viral process
Regulates: positively regulates viral genome replication
Aspect: biological process
Evidence codes: ISS sequence or structural similarity

Genes annotated directly (1):
- vapb.S (VAMP (vesicle-associated membrane protein)-associated protein B and C S homeolog): acts upstream of or within, ISS
